# dehydro-D-arabinono-1,4-lactone biosynthetic process

Organism: Aspergillus nidulans FGSC A4
Source: Gene Ontology annotations
Aspect: biological process
Evidence codes: IBA biological aspect of ancestor; IEA electronic annotation

The chemical reactions and pathways resulting in the formation of dehydro-D-arabinono-1,4-lactone, the gamma-lactone (5R)-3,4-dihydroxy-5-(hydroxymethyl)furan-2(5H)-one.

Genes annotated directly (3):
- ANIA_00836 (D-arabinono-1,4-lactone oxidase): involved in, IEA
- ANIA_07621 (D-arabinose 1-dehydrogenase (NAD(P)(+)) ARA2): involved in, IBA
- ANIA_09457 (uncharacterized protein): involved in, IBA

Identifier: GO:0070485
Synonyms: dehydro-D-arabinono-1,4-lactone anabolism; dehydro-D-arabinono-1,4-lactone biosynthesis; dehydro-D-arabinono-1,4-lactone formation; dehydro-D-arabinono-1,4-lactone synthesis
Parent terms: is a lactone biosynthetic process
